Set: NCI-H64
Species: Homo sapiens
Database: Harmonizome dataset COSMIC Cell Line Gene CNV Profiles
Set type: cell line
Association: gene-cell line associations by copy number variation of gene across cell lines
Measurement: copy number variation by microarray

High copy number (152):
CCL3L1, TBC1D3B, CCL3L3, NTF3, KCNA5, KCNA6, LOC100507424, CACNA1C-AS1, ITFG2, LOC283440, NRIP2, RHNO1, FOXM1, FKBP4, KCNA1, TULP3, NDUFA9, TEAD4, TSPAN9, GALNT8, AKAP3, FGF6, DYRK4, FERRY3, RAD51AP1,
CACNA1C-IT3, FGF23, WNK1, TIGAR, CCND2, CACNA1C-AS4, RAD52, FBXL14, MIR3649, LINC00942, WNT5B, LINC00940, DCP1B, ADIPOR2, CACNA1C, CACNA2D4, LRTM2, DROSHA, C5orf22, TARS1, PRKAA1, NPR3, TTC33, LOC100506548, RPL37,
SUB1, SNORD72, RXFP3, CARD6, LOC340113, C1QTNF3, AMACR, SLC45A2, MROH2B, PLCXD3, PTGER4, C7, SLC1A3, RICTOR, SPEF2, MIR3650, GDNF, EGFLAM, NUP155, EGFLAM-AS4, C9, WDR70, GDNF-AS1, CPLANE1, EGFLAM-AS2,
C6, IL7R, FYB1, DAB2, LIFR, ZBTB35, LOC648987, LOC153684, CAPSL, LOC100506639, FBXO4, GHR, ANXA2R, LOC100132356, RIMOC1, LOC646719, NIPBL, HMGCS1, CCL28, OXCT1, OSMR, MRPS30, C5orf34, UGT3A1, UGT3A2,
CCDC152, PAIP1, RANBP3L, SELENOP, TMEM267, LMBRD2, MIR580, SKP2, HCN1, BRIX1, RAD1, FGF10, DNAJC21, RAI14, PRLR, AGXT2, TTC23L, NNT, LOC340107, PRMT8, PARP11, SLCO1C1, AEBP2, PDE3A, LOC100506393,
ERC1, PLEKHA5, SLCO1B3, SLCO1B7, SLCO1B1, IAPP, PYROXD1, GOLT1B, RECQL, SLCO1A2, LDHB, GYS2, KCNJ8, ST8SIA1, CMAS, ABCC9, ETNK1, C2CD5, ZFR, MTMR12, MIR4279, ADAMTS12, PDZD2, GOLPH3, LSP1P3,
CDH6, CDH9

Low copy number (2):
RPS6KA5 HCG4B
